Gene set: lct
Species: Homo sapiens
Database: Harmonizome dataset GeneRIF Biological Term Annotations
Description: lactase. The protein encoded by this gene belongs to the family 1 of glycosyl hydrolases. The protein is integral to plasma membrane and has both phlorizin hydrolase activity and lactase activity. [provided by RefSeq, Jul 2008] (NCBI Entrez Gene Database, 3938)
Set type: biological term
Association: gene-biological term associations from literature-supported statements describing functions of genes
Measurement: association by literature curation

Genes (7):
- LCT (lactase)
- CASR (calcium sensing receptor)
- VDR (vitamin D receptor)
- FABP1 (fatty acid binding protein 1)
- DRD4 (dopamine receptor D4)
- APOE (apolipoprotein E)
- PDX1 (pancreatic and duodenal homeobox 1)
